Organism: Xenopus tropicalis
Source: Alliance of Genome Resources disease annotations
Evidence codes: IEA electronic annotation

Associated genes (1):
- tnni3 (troponin I3, cardiac type): implicated via orthology, IEA based on TNNI3 (Hsa)

Disease: dilated cardiomyopathy 1FF
A dilated cardiomyopathy that has material basis in mutation in the TNNI3 gene on chromosome 19q13.42.
Identifier: DOID:0110459
Synonyms: CMD1FF
Parent terms: is a monogenic disease; is a dilated cardiomyopathy
